Organism: Xenopus tropicalis
Source: Alliance of Genome Resources disease annotations
Evidence codes: IEA electronic annotation

Associated genes (1):
- anks6 (ankyrin repeat and sterile alpha motif domain containing 6): implicated via orthology, IEA based on ANKS6 (Hsa)

Disease: nephronophthisis 16
A nephronophthisis that has material basis in homozygous mutation in the ANKS6 gene on chromosome 9q22.
Identifier: DOID:0111124
Synonyms: ANKS6-RELATED CONDITION; NPHP16
Parent terms: is a nephronophthisis
